# regulation of sarcomere organization (GO:0060297)

Organism: Danio rerio
Source: FishEnrichr library GO Biological Process GeneRIF Predicted zscore
Set type: genes predicted for the term from their co-expression with genes already linked to it

Genes (93):
- paics (phosphoribosylaminoimidazole carboxylase, phosphoribosylaminoimidazole succinocarboxamide synthetase)
- plod1a (procollagen-lysine, 2-oxoglutarate 5-dioxygenase 1a)
- smyd1b (SET and MYND domain containing 1b)
- unc45b (unc-45 myosin chaperone B)
- hspg2 (heparan sulfate proteoglycan 2)
- rapsn (receptor-associated protein of the synapse, 43kD)
- col11a2 (collagen, type XI, alpha 2)
- hmcn2 (hemicentin 2)
- ybx1 (Y box binding protein 1)
- smo (smoothened, frizzled class receptor)
- mybpc2b (myosin binding protein Cb)
- rpl36 (ribosomal protein L36)
- tnnt3a (troponin T type 3a (skeletal, fast))
- dmd (dystrophin)
- gli1 (GLI family zinc finger 1)
- tnnt2c (troponin T2c, cardiac)
- myo18ab (myosin XVIIIA b)
- fras1 (Fraser extracellular matrix complex subunit 1)
- col18a1a (collagen type XVIII alpha 1 chain a)
- myh10 (myosin, heavy chain 10, non-muscle)
- smyhc1 (slow myosin heavy chain 1)
- stac3 (SH3 and cysteine rich domain 3)
- mybpc1 (myosin binding protein C1)
- cdh2 (cadherin 2, type 1, N-cadherin (neuronal))
- cad (carbamoyl-phosphate synthetase 2, aspartate transcarbamylase, and dihydroorotase)
- neurog1 (neurogenin 1)
- ewsr1a (EWS RNA binding protein 1a)
- frem3 (Fras1 related extracellular matrix 3)
- meis1b (Meis homeobox 1 b)
- amotl2a (angiomotin like 2a)
- boc (BOC cell adhesion associated, oncogene regulated)
- cav3 (caveolin 3)
- cemip2 (cell migration inducing hyaluronidase 2)
- tmod4 (tropomodulin 4 (muscle))
- tfap2a (transcription factor AP-2 alpha)
- cdon (cell adhesion associated, oncogene regulated)
- gamt (guanidinoacetate N-methyltransferase)
- cdkn1ca (cyclin dependent kinase inhibitor 1Ca)
- cav1 (caveolin 1)
- myo18aa (myosin XVIIIAa)
- akt2 (AKT serine/threonine kinase 2)
- sec31a (SEC31 homolog A, COPII coat complex component)
- yap1 (Yes1 associated transcriptional regulator)
- zeb1b (zinc finger E-box binding homeobox 1b)
- notch3 (notch receptor 3)
- ephb4b (eph receptor B4b)
- mmp15b (matrix metallopeptidase 15b)
- vdac2 (voltage-dependent anion channel 2)
- isl2a (ISL LIM homeobox 2a)
- rps19 (ribosomal protein S19)
- col4a5 (collagen type IV alpha 5 chain)
- inppl1a (inositol polyphosphate phosphatase like 1a)
- epha4a (eph receptor A4a)
- rpl5a (ribosomal protein L5a)
- smad1 (SMAD family member 1)
- ldb3a (LIM domain binding 3a)
- frem1b (Fras1 related extracellular matrix 1b)
- col4a6 (collagen, type IV, alpha 6)
- ppp2r3a (protein phosphatase 2, regulatory subunit B'', alpha)
- dld (deltaD)
- ngs (notochord granular surface)
- hoxc9a (homeobox C9a)
- atp2a1 (ATPase sarcoplasmic/endoplasmic reticulum Ca2+ transporting 1)
- atp1a2a (ATPase Na+/K+ transporting subunit alpha 2a)
- dla (deltaA)
- hoxd4a (homeobox D4a)
- col2a1b (collagen, type II, alpha 1b)
- rbm24b (RNA binding motif protein 24b)
- dtnba (dystrobrevin, beta a)
- lamb1a (laminin subunit beta 1a)
- ajuba (ajuba LIM protein)
- fbn3 (fibrillin 3)
- jam3b (junctional adhesion molecule 3b)
- sox9a (SRY-box transcription factor 9a)
- mylpfa (myosin light chain, phosphorylatable, fast skeletal muscle a)
- gpc4 (glypican 4)
- rpl22 (ribosomal protein L22)
- rock2a (rho-associated, coiled-coil containing protein kinase 2a)
- pdlim7 (PDZ and LIM domain 7)
- mef2ca (myocyte enhancer factor 2ca)
- vclb (vinculin b)
- hsp90aa1.1 (heat shock protein 90 alpha family class A member 1, tandem duplicate 1)
- gli2b (GLI family zinc finger 2b)
- meox1 (mesenchyme homeobox 1)
- igf2bp1 (insulin like growth factor 2 mRNA binding protein 1)
- lama1 (laminin subunit alpha 1)
- chrnd (cholinergic receptor nicotinic delta subunit)
- nme2b.2 (NME/NM23 nucleoside diphosphate kinase 2b, tandem duplicate 2)
- mdka (midkine a)
- actc2 (actin, alpha, cardiac muscle 2)
- wnt5b (wingless-type MMTV integration site family, member 5b)
- gli2a (GLI family zinc finger 2a)
- meis3 (myeloid ecotropic viral integration site 3)
